Organism: Homo sapiens
Source: miEAA, NPInter mature

microRNAs (1):
- hsa-miR-106a-3p

microRNA set: AC017048.3
